Organism: Homo sapiens
Source: Harmonizome dataset GO Biological Process Annotations 2025
Set type: biological process
Association: gene-biological process associations from curated gene annotations
Measurement: association by literature curation

Genes (29):
- CLDN3 (claudin 3)
- RAP2C (RAP2C, member of RAS oncogene family)
- RAPGEF6 (Rap guanine nucleotide exchange factor 6)
- RAB1A (RAB1A, member RAS oncogene family)
- RDX (radixin)
- RAP1B (RAP1B, member of RAS oncogene family)
- PPP1R16B (protein phosphatase 1 regulatory subunit 16B)
- TJP2 (tight junction protein 2)
- EZR (ezrin)
- ICAM1 (intercellular adhesion molecule 1)
- PECAM1 (platelet and endothelial cell adhesion molecule 1)
- MSN (moesin)
- MYADM (myeloid associated differentiation marker)
- MARVELD2 (MARVEL domain containing 2)
- F2RL1 (F2R like trypsin receptor 1)
- RAB1B (RAB1B, member RAS oncogene family)
- TJP1 (tight junction protein 1)
- RAPGEF1 (Rap guanine nucleotide exchange factor 1)
- F11R (F11 receptor)
- PDE4D (phosphodiesterase 4D)
- SOX18 (SRY-box transcription factor 18)
- ROBO4 (roundabout guidance receptor 4)
- RAPGEF2 (Rap guanine nucleotide exchange factor 2)
- RAP1A (RAP1A, member of RAS oncogene family)
- AFDN (afadin, adherens junction formation factor)
- PDE2A (phosphodiesterase 2A)
- TJP3 (tight junction protein 3)
- RAPGEF3 (Rap guanine nucleotide exchange factor 3)
- RAP2B (RAP2B, member of RAS oncogene family)

Gene list: establishment of endothelial barrier
The establishment of a barrier between endothelial cell layers, such as those in the brain, lung or intestine, to exert specific and selective control over the passage of water and solutes, thus allowing formation and maintenance of compartments that differ in fluid and solute composition. (Gene Ontology, GO_0061028)
Link: http://amigo.geneontology.org/amigo/term/GO:0061028
